Organism: Homo sapiens
Source: miEAA, miRTarBase mature

microRNAs (18):
- hsa-miR-100-5p
- hsa-miR-10a-5p
- hsa-miR-1227-3p
- hsa-miR-203a-3p
- hsa-miR-210-3p
- hsa-miR-30b-5p
- hsa-miR-455-5p
- hsa-miR-498-5p
- hsa-miR-5189-3p
- hsa-miR-561-5p
- hsa-miR-6795-3p
- hsa-miR-6826-3p
- hsa-miR-6830-5p
- hsa-miR-6887-3p
- hsa-miR-7154-5p
- hsa-miR-8060
- hsa-miR-8080
- hsa-miR-99a-5p

microRNA set: HOXA1
